Organism: Rattus norvegicus
Source: Gene Ontology annotations
Aspect: cellular component
Evidence codes: IBA biological aspect of ancestor; IDA direct assay; IEA electronic annotation; ISO sequence orthology

Genes annotated directly (7):
- Nup98 (nucleoporin 98 and 96 precursor): part of, IDA PMID:11839768; IEA; ISO
- Tpr: part of, IDA PMID:11839768; IEA; ISO
- Mad1l1 (mitotic arrest deficient 1 like 1): part of, IEA; ISO
- Nup153 (nucleoporin 153): part of, IDA PMID:11839768; ISO
- Nup35 (nucleoporin 35): part of, IBA
- Mcm3ap (minichromosome maintenance complex component 3 associated protein): part of, IEA; ISO
- Ranbp2 (RAN binding protein 2): part of, IEA; ISO

Genes annotated directly: part of, ISO (6):
- Mad2l1 (mitotic arrest deficient 2 like 1)
- Zc3hc1 (zinc finger, C3HC-type containing 1)
- Cetn3 (centrin 3)
- Eny2 (ENY2, transcription and export complex 2 subunit)
- Cetn2 (centrin 2)
- Pcid2 (PCI domain containing 2)

GO term: nuclear pore nuclear basket
A filamentous, cage-like assembly on the nuclear face of the nuclear pore complex (NPC). In S. cerevisiae, Mlp1p and Mlp2p are two major components of the NPC nuclear basket. In vertebrates, Tpr is a major component.
Identifier: GO:0044615
Parent terms: is a nuclear protein-containing complex; part of nuclear pore
